Relations of Homo sapiens IKBIP in MSigDB transcription factor motif sets, through Pathway Commons

IKBIP has its expression controlled by HNF1A.